# positive regulation of RNA metabolic process

Organism: Homo sapiens
Source: Harmonizome dataset GO Biological Process Annotations 2023
Set type: biological process
Association: gene-biological process associations from curated gene annotations
Measurement: association by literature curation

Any process that activates or increases the frequency, rate or extent of the chemical reactions and pathways involving RNA. (Gene Ontology, GO_0051254)

Genes (34):
ERN1, DYRK1A, TRMT112, NFKB1, NMD3, POLR2A, HNRNPLL, PIK3R1, HSPA1A, RIOK1, ZPR1, RIOK2, HABP4, RBM27, U2AF2, LIN28B, UTP15, WDR75, SETX, WDR43, DXO, SUPV3L1, PNPT1, BUD23, RBM22,
GRSF1, HRAS, DIMT1, IL1B, HEATR1, SIRT7, RELA, RBM20, SLC38A2

Link: http://amigo.geneontology.org/amigo/term/GO_0051254
